protein K69-linked ufmylation
Rattus norvegicus, Gene Ontology annotations

A protein ufmylation process in which a polymer of the ubiquitin-like protein UFM1 is formed by linkages between lysine residues at position 69 of the UFM1 monomers, is added to a protein.

Identifier: GO:1990592
Parent terms: is a protein polyufmylation
Aspect: biological process
Evidence codes: IEA electronic annotation; ISO sequence orthology; ISS sequence or structural similarity

Genes annotated directly (5):
- Ufl1 (Ufm1-specific ligase 1): involved in, ISS; ISO
- Ufm1 (ubiquitin-fold modifier 1): involved in, ISS; IEA
- Ufc1 (ubiquitin-fold modifier conjugating enzyme 1): involved in, ISS; IEA; ISO
- Uba5 (ubiquitin-like modifier activating enzyme 5): involved in, ISS; IEA; ISO
- Ddrgk1 (DDRGK domain containing 1): involved in, IEA; ISO
